Organism: Saccharomyces cerevisiae S288C
Source: Gene Ontology annotations
Aspect: molecular function
Evidence codes: IDA direct assay; IGI genetic interaction; IMP mutant phenotype

Genes annotated directly (5):
- GAL83 (Gal83p): contributes to, IGI with SIP1 PMID:10990457; IGI with SIP2 PMID:10990457; IMP PMID:7813428
- SIP1 (Sip1p): contributes to, IGI with GAL83 PMID:10990457; IGI with SIP2 PMID:10990457; IMP PMID:12393914
- SIP2 (Sip2p): contributes to, IGI with GAL83 PMID:10990457; IGI with SIP1 PMID:10990457
- SNF1: enables, IMP PMID:11486005; IMP PMID:2557546; IDA (part of negative regulation of inositol phosphate biosynthetic process; has input KCS1) PMID:38224949; IMP PMID:7913470
- SNF4: contributes to, IMP PMID:11486005; IGI with SNF1 PMID:2557546; IMP PMID:2557546; IMP PMID:7913470

GO term: AMP-activated protein kinase activity
Catalysis of the reaction: ATP + a protein = ADP + a phosphoprotein. This reaction requires the presence of AMP.
Identifier: GO:0004679
Synonyms: 5'-AMP-activated protein kinase activity; protein kinase A activity
Parent terms: is a protein serine/threonine kinase activity
